Organism: Rattus norvegicus
Source: Rat Genome Database disease ontology annotations
Evidence codes: ISO sequence orthology

Genes annotated directly (1):
- Cfb: ISO from ClinVar PMID:20108004 | susceptibility, ISO from OMIM

Disease: Complement Factor B Deficiency
Identifier: DOID:9005169
Synonyms: CFBD
Parent terms: is a complement deficiency
